Regulator (lncRNA or gene): EIF2AK3 (eukaryotic translation initiation factor 2 alpha kinase 3)
Species: Homo sapiens
Database: LncTarD

Negatively regulated targets (1):
- RMRP (RNA component of mitochondrial RNA processing endoribonuclease): Hepatocellular carcinoma, transcriptional regulation, apoptosis process(+); PMID 33846370
